actomyosin contractile ring assembly (GO:0000915)
Drosophila melanogaster, FlyEnrichr library GO Biological Process 2018

Set type: genes annotated to a Gene Ontology biological process

Genes (22):
- bnk (bottleneck)
- bond (james bond)
- CG30183 (uncharacterized protein)
- chic (chickadee)
- dah (discontinuous actin hexagon)
- Det (Deterin)
- dia (diaphanous)
- lilli (lilliputian)
- nuf (nuclear fallout)
- nullo (nullo)
- pav (pavarotti)
- pbl (pebble)
- pnut (peanut)
- polo (polo)
- Rho1 (Rho1)
- sau (sauron)
- scra (scraps)
- shi (shibire)
- Sry-alpha (Serendipity alpha)
- sti (sticky)
- tsr (twinstar)
- vib (vibrator)
